Organism: Homo sapiens
Source: Harmonizome dataset GO Molecular Function Annotations 2023
Set type: molecular function
Association: gene-molecular function associations from curated gene annotations
Measurement: association by literature curation

Genes (8):
- ATXN1 (ataxin 1)
- DAZAP1 (DAZ associated protein 1)
- FMR1 (fragile X messenger ribonucleoprotein 1)
- HNRNPDL (heterogeneous nuclear ribonucleoprotein D like)
- HNRNPU (heterogeneous nuclear ribonucleoprotein U)
- MCRS1 (microspherule protein 1)
- PATL1 (PAT1 homolog 1, processing body mRNA decay factor)
- PNPT1 (polyribonucleotide nucleotidyltransferase 1)

Gene list: poly(G) binding
Interacting selectively and non-covalently with a sequence of guanine residues in an RNA molecule. (Gene Ontology, GO_0034046)
Link: http://amigo.geneontology.org/amigo/term/GO:0034046
